PMC10114614-Table3.XLSX-Sheet1-MC AC Down
Homo sapiens, Enrichr library Rummagene signatures

Study: PMC10114614
Set type: gene sets mined from supplementary tables of open-access papers
Resource: https://rummagene.com/

Labelled down (59):
- UFC1 (ubiquitin-fold modifier conjugating enzyme 1)
- PSG1 (pregnancy specific beta-1-glycoprotein 1)
- ACOX1 (acyl-CoA oxidase 1)
- TNXB (tenascin XB)
- PRTN3 (proteinase 3)
- CREG1 (cellular repressor of E1A stimulated genes 1)
- GMPPA (GDP-mannose pyrophosphorylase A)
- GGH (gamma-glutamyl hydrolase)
- CEACAM5 (CEA cell adhesion molecule 5)
- BAG6 (BAG cochaperone 6)
- PFN2 (profilin 2)
- SUCLA2 (succinate-CoA ligase ADP-forming subunit beta)
- PYCR3 (pyrroline-5-carboxylate reductase 3)
- NES (nestin)
- PLOD3 (procollagen-lysine,2-oxoglutarate 5-dioxygenase 3)
- VAT1 (vesicle amine transport 1)
- PSG8 (pregnancy specific beta-1-glycoprotein 8)
- CD63 (CD63 molecule)
- PSG7 (pregnancy specific beta-1-glycoprotein 7)
- IDH3G (isocitrate dehydrogenase (NAD(+)) 3 non-catalytic subunit gamma)
- ASPH (aspartate beta-hydroxylase)
- EPDR1 (ependymin related 1)
- ABAT (4-aminobutyrate aminotransferase)
- AGRN (agrin)
- CEACAM21 (CEA cell adhesion molecule 21)
- PSG9 (pregnancy specific beta-1-glycoprotein 9)
- FAM3C (FAM3 metabolism regulating signaling molecule C)
- NIT2 (nitrilase family member 2)
- CMA1 (chymase 1)
- ALG1 (ALG1 chitobiosyldiphosphodolichol beta-mannosyltransferase)
- CEACAM6 (CEA cell adhesion molecule 6)
- DPYD (dihydropyrimidine dehydrogenase)
- LTBP4 (latent transforming growth factor beta binding protein 4)
- SELENOM (selenoprotein M)
- PGLYRP1 (peptidoglycan recognition protein 1)
- SLC18B1 (solute carrier family 18 member B1)
- PDK1 (pyruvate dehydrogenase kinase 1)
- PDK3 (pyruvate dehydrogenase kinase 3)
- CPQ (carboxypeptidase Q)
- CEACAM1 (CEA cell adhesion molecule 1)
- QPRT (quinolinate phosphoribosyltransferase)
- ACOT9 (acyl-CoA thioesterase 9)
- ALDH1B1 (aldehyde dehydrogenase 1 family member B1)
- PSG4 (pregnancy specific beta-1-glycoprotein 4)
- PSG3 (pregnancy specific beta-1-glycoprotein 3)
- PSG6 (pregnancy specific beta-1-glycoprotein 6)
- EXOC5 (exocyst complex component 5)
- COL18A1 (collagen type XVIII alpha 1 chain)
- SSB (small RNA binding exonuclease protection factor La)
- CEACAM7 (CEA cell adhesion molecule 7)
- ACSL5 (acyl-CoA synthetase long chain family member 5)
- PREB (prolactin regulatory element binding)
- ALDH4A1 (aldehyde dehydrogenase 4 family member A1)
- RAC1 (Rac family small GTPase 1)
- ALG1L2 (ALG1 chitobiosyldiphosphodolichol beta-mannosyltransferase like 2)
- PADI4 (peptidyl arginine deiminase 4)
- BCS1L (BCS1 ubiquinol-cytochrome c reductase complex chaperone)
- HSD17B10 (hydroxysteroid 17-beta dehydrogenase 10)
- TNXA (tenascin XA (pseudogene))
